Organism: Sus scrofa
Source: Gene Ontology annotations
Aspect: cellular component
Evidence codes: IBA biological aspect of ancestor; IDA direct assay; IEA electronic annotation; ISS sequence or structural similarity

Genes annotated directly (12):
- ACOT8 (acyl-CoA thioesterase 8): is active in, IBA; IEA | located in, IEA
- ATM (ATM serine/threonine kinase): is active in, IEA; ISS | located in, IEA; ISS
- CAT (catalase): located in, IEA; ISS
- DAO (D-amino acid oxidase): located in, IDA PMID:33725110; IEA; ISS | is active in, IBA
- DDO (D-aspartate oxidase): is active in, IBA | located in, ISS; IEA
- ECI2 (enoyl-CoA delta isomerase 2): is active in, IBA | located in, IEA
- EHHADH (enoyl-CoA hydratase and 3-hydroxyacyl CoA dehydrogenase): is active in, IEA
- HAO2 (hydroxyacid oxidase 2): is active in, IBA | located in, IEA
- HSD17B4 (hydroxysteroid 17-beta dehydrogenase 4): is active in, IEA
- IDE (insulin degrading enzyme): is active in, IBA
- MLYCD (malonyl-CoA decarboxylase): is active in, IBA
- PEX7: is active in, IBA | located in, IEA

Genes annotated directly: located in, IEA (8):
- PRDX5 (peroxiredoxin 5)
- LONP2
- AGXT (alanine--glyoxylate aminotransferase)
- HAO1 (hydroxyacid oxidase 1)
- NUDT7 (nudix hydrolase 7)
- TYSND1
- ABCD3 (ATP binding cassette subfamily D member 3)
- PEX5

GO term: peroxisomal matrix
The volume contained within the membranes of a peroxisome; in many cells the matrix contains a crystalloid core largely composed of urate oxidase.
Identifier: GO:0005782
Synonyms: peroxisomal lumen
Parent terms: is a microbody lumen; part of peroxisome
